Organism: Xenopus laevis
Source: Alliance of Genome Resources disease annotations
Evidence codes: IEA electronic annotation

Associated genes (2):
- apc.L (adenomatous polyposis coli L homeolog): implicated via orthology, IEA based on APC (Hsa)
- apc.S (adenomatous polyposis coli S homeolog): implicated via orthology, IEA based on APC (Hsa)

Further genes annotated to more specific terms (2):
braf.L, braf.S

Disease: acinar cell carcinoma
A carcinoma that has material basis in abnormally proliferating cells, derives from spindle cells and/or derives from giant cells.
Identifier: DOID:3025
Synonyms: acinar carcinoma; acinar carcinomas; acinar cell adenocarcinoma; Acinar Cell Adenocarcinomas; Acinar Cell Carcinomas; Acinic Cell Adenocarcinoma
Parent terms: is a adenocarcinoma; is a malignant cystadenoma
Child terms with annotated genes: pancreatic acinar cell adenocarcinoma (2)
